Organism: Homo sapiens
Source: DSigDB
Evidence: PubChem bioassay activity

Targets (1):
- DRD1 (dopamine receptor D1)

Compound: N-Acetylprocainamide
